Organism: Rattus norvegicus
Source: Alliance of Genome Resources disease annotations
Evidence codes: IEA electronic annotation

Associated genes (1):
- Hydin (Hydin, axonemal central pair apparatus protein): implicated via orthology, IEA based on HYDIN (Hsa)

Disease: primary ciliary dyskinesia 5
A primary ciliary dyskinesia that is characterized by autosomal recessive inheritance with early onset of a progressive decline in lung function and has material basis in homozygous mutation in the HYDIN gene on chromosome 16q22.
Identifier: DOID:0110617
Synonyms: CILD5; HYDIN-RELATED DISORDER; HYDIN-RELATED DISORDERS; primary ciliary dyskinesia 5 without situs inversus
Parent terms: is a primary ciliary dyskinesia
